Kidney - Cortex Male 40-49
Homo sapiens, Enrichr library GTEx Tissues V8 2023

Set type: genes expressed above or below average in a tissue or tissue sample
Resource: https://gtexportal.org/home/

Up-regulated or higher (100):
- ACMSD (aminocarboxymuconate semialdehyde decarboxylase)
- ACY1 (aminoacylase 1)
- ACY3 (aminoacylase 3)
- AGMAT (agmatinase (putative))
- AGXT2 (alanine--glyoxylate aminotransferase 2)
- AK4 (adenylate kinase 4)
- ALDOB (aldolase, fructose-bisphosphate B)
- AQP2 (aquaporin 2)
- AQP6 (aquaporin 6)
- ATP6V0A4 (ATPase H+ transporting V0 subunit a4)
- ATP6V0D2 (ATPase H+ transporting V0 subunit d2)
- ATP6V1B1 (ATPase H+ transporting V1 subunit B1)
- ATP6V1G3 (ATPase H+ transporting V1 subunit G3)
- BBOX1 (gamma-butyrobetaine hydroxylase 1)
- BHMT (betaine--homocysteine S-methyltransferase)
- BHMT2 (betaine--homocysteine S-methyltransferase 2)
- BKGD (beta-keto-L-gulonate decarboxylase)
- BPHL (biphenyl hydrolase like)
- BSND (barttin CLCNK type accessory subunit beta)
- CDH16 (cadherin 16)
- CLCNKB (chloride voltage-gated channel Kb)
- CLDN16 (claudin 16)
- CLEC18B (C-type lectin domain family 18 member B)
- CLEC18C (C-type lectin domain family 18 member C)
- CMBL (carboxymethylenebutenolidase homolog)
- CRYL1 (crystallin lambda 1)
- CTXN3 (cortexin 3)
- CUBN (cubilin)
- CYS1 (cystin 1)
- DCDC2 (doublecortin domain containing 2)
- DDC (dopa decarboxylase)
- DEFB1 (defensin beta 1)
- DHDH (dihydrodiol dehydrogenase)
- DMRT2 (doublesex and mab-3 related transcription factor 2)
- DUSP9 (dual specificity phosphatase 9)
- EMX1 (empty spiracles homeobox 1)
- FMO1 (flavin containing dimethylaniline monoxygenase 1)
- FOXI1 (forkhead box I1)
- FXYD2 (FXYD domain containing ion transport regulator 2)
- FXYD4 (FXYD domain containing ion transport regulator 4)
- GATM (glycine amidinotransferase)
- GBA3 (glucosylceramidase beta 3 (gene/pseudogene))
- GGACT (gamma-glutamylamine cyclotransferase)
- GLYAT (glycine-N-acyltransferase)
- GLYATL1 (glycine-N-acyltransferase like 1)
- HAO2 (hydroxyacid oxidase 2)
- HNF1B (HNF1 homeobox B)
- HOGA1 (4-hydroxy-2-oxoglutarate aldolase 1)
- KCNJ1 (potassium inwardly rectifying channel subfamily J member 1)
- LGALS2 (galectin 2)
- LYG1 (lysozyme g1)
- MCCD1 (mitochondrial coiled-coil domain 1)
- MIOX (myo-inositol oxygenase)
- MSRA (methionine sulfoxide reductase A)
- NAT8 (N-acetyltransferase 8 (putative))
- NPHS1 (NPHS1 adhesion molecule, nephrin)
- NPHS2 (NPHS2 stomatin family member, podocin)
- PAX2 (paired box 2)
- PBLD (phenazine biosynthesis like protein domain containing)
- PDZK1 (PDZ domain containing 1)
- PDZK1IP1 (PDZK1 interacting protein 1)
- PEPD (peptidase D)
- PODXL (podocalyxin like)
- PRODH2 (proline dehydrogenase 2)
- PTGER1 (prostaglandin E receptor 1)
- PTH1R (parathyroid hormone 1 receptor)
- PTPRO (protein tyrosine phosphatase receptor type O)
- RBP5 (retinol binding protein 5)
- REN (renin)
- RHBG (Rh family B glycoprotein)
- RNF183 (ring finger protein 183)
- RNF212B (ring finger protein 212B)
- SFXN2 (sideroflexin 2)
- SLC12A3 (solute carrier family 12 member 3)
- SLC13A3 (solute carrier family 13 member 3)
- SLC22A11 (solute carrier family 22 member 11)
- SLC22A12 (solute carrier family 22 member 12)
- SLC22A13 (solute carrier family 22 member 13)
- SLC22A2 (solute carrier family 22 member 2)
- SLC22A6 (solute carrier family 22 member 6)
- SLC22A8 (solute carrier family 22 member 8)
- SLC34A1 (solute carrier family 34 member 1)
- SLC34A3 (solute carrier family 34 member 3)
- SLC47A2 (solute carrier family 47 member 2)
- SLC4A9 (solute carrier family 4 member 9)
- SLC5A10 (solute carrier family 5 member 10)
- SLC5A12 (solute carrier family 5 member 12)
- SLC5A2 (solute carrier family 5 member 2)
- SLC6A13 (solute carrier family 6 member 13)
- SLC6A18 (solute carrier family 6 member 18)
- SPP1 (secreted phosphoprotein 1)
- SUCLG1 (succinate-CoA ligase GDP/ADP-forming subunit alpha)
- TINAG (tubulointerstitial nephritis antigen)
- TMEM174 (transmembrane protein 174)
- TMEM213 (transmembrane protein 213)
- TMEM52B (transmembrane protein 52B)
- TMEM72 (transmembrane protein 72)
- TRIM6 (tripartite motif containing 6)
- UMOD (uromodulin)
- WNT9B (Wnt family member 9B)
